Organism: Canis lupus familiaris
Source: Gene Ontology annotations
Aspect: biological process
Evidence codes: IEA electronic annotation

Genes annotated directly (1):
- SLC30A1 (solute carrier family 30 member 1): involved in, IEA

GO term: negative regulation of zinc ion transmembrane import
Any process that stops, prevents, or reduces the frequency, rate or extent of zinc ion import.
Identifier: GO:0071584
Parent terms: is a regulation of zinc ion transmembrane import; is a negative regulation of zinc ion transmembrane transport
Regulates: negatively regulates zinc ion import across plasma membrane
